# HSFB3 binding targets

Organism: Arabidopsis thaliana
Source: Plant Cistrome DAP-seq (O'Malley et al. 2016)
Assay: DAP-seq on PCR-amplified, unmethylated leaf genomic DNA
Peaks: 1171
Target rule: peak summit from 1,000 bp upstream to 200 bp downstream of the gene start

Genes with a peak near their start (333):
AT5G38610, SYN1, UBC1, AT5G11140, ZPR3, AT2G08986, NAC2, eIF4E3, PME1, AT2G44120, AT5G10340, HMGS, AT1G20460, AT2G44130, AT1G71000, CYTC-2, ERF13, AT2G30615, CZF1, RLF, CYP718, AT4G08450, AT4G34290, AT1G21550, FER2,
AT5G19221, AT5G23480, AT1G59860, AT4G37560, AT5G63710, CNI1, sks7, AT3G19610, AT3G47070, AT1G75290, AT2G26850, RHL41, AT1G66855, AT1G33415, AT5G57120, CHX18, AT3G59940, BLH3, UBC23, MPK9, AT2G47950, AT2G02880, AT1G71828, IMS2, AT1G13850,
MAC5B, AT5G40490, SQS1, AT2G46540, AOP1, AT3G46206, RABB1a, AT5G43660, MIR167a, AT2G35155, AT5G25280, AT2G29820, ABCG31, UBA 2, Hsp81.4, SK19, HYD1, AT2G24395, AT2G38430, AT5G52901, AT2G02750, AT3G21805, AT3G02640, CDC48, DDB1A,
AT3G07090, AT5G09890, ALA1, AT3G11770, AT1G21560, HSD5, AT5G24250, AT1G11730, AT2G25330, AT1G29420, AT5G25800, CRK7, PM-ANT, AT1G27090, AT3G27210, TAF7, UMAMIT35, AT3G61111, HSFA2, BHLH92, HDG11, AT3G46585, GH9B14, AT1G56350, AT4G17780,
AT3G05835, YAO, HDT4, AT1G50140, AT5G06400, RLP4, AT4G11211, CYP71B25, AT3G13010, AT5G42740, ORS1, AT4G16040, LATE, AT5G13200, AT5G03435, AT2G06000, UCNL, AT3G13310, AT3G53910, CAM8, emb1067, AT1G54020, AT3G04220, PCNA1, AT5G02811,
TTL4, AT5G12400, AT3G21690, UGT71B8, AT3G48390, emb1692, LSU2, AT4G14272, AT4G12710, NIP1, HD2B, AT2G41233, RAN2, AT1G21864, AT1G60783, AT3G20180, PPOX, AT1G22110, AT3G25550, AT4G28430, EMB2016, PRR7, MAC5A, AT1G59725, AT3G02645,
AT-HSFB2B, AT1G06900, CSP3, AT1G33770, AT2G26780, AT5G09710, AT1G51020, NIMIN-3, emb2411, RABG3B, PCNA2, MEE50, AT5G25100, AT2G27200, AT1G37000, G3Pp1, CYP71B2, AT5G47050, AT1G26270, AT1G02740, AT4G08910, AT4G09647, CYP71B28, CDF1, SLAH2,
AT1G24030, ENODL11, AT1G78720, RTFL20, AT1G59910, AT5G51670, AT1G27280, AT5G05710, GILP, AT5G25102, MGD2, PRK4, AT4G29905, DIC3, FPS1, ATRBP45C, PSAF, D2HGDH, VPS26B, AT4G34415, RTFL17, PDE329, AT5G41950, AT3G48400, ECT1,
NF-YB13, Hsp70-15, AT5G50270, AT4G29980, AT3G52510, AT2G16890, AT2G39110, AT5G01440, AT1G61100, TOPP1, FOLB1, SUVH5, AT5G14602, AT1G55290, AT2G17975, AT5G12980, AT3G50620, AT3G05327, AT3G55646, MYB4, AT3G49320, XIH, RHL2, GATA14, AT1G09421,
AT1G07850, AT2G03490, cpHsc70-2, AT4G17616, AT5G18970, VDAC4, AT1G57590, ABCB9, AT5G52150, AT2G34370, AT2G21120, AT5G41720, EMB2107, AT1G56345, FLA1, AT3G02500, AT3G53810, AT4G31450, AT5G55770, HSFA7A, AT1G53610, PAR1, AT1G48830, QRT1, AT3G49330,
AT5G51055, CDC48B, AT4G34412, AT3G18900, SCL33, PUX1, AT1G02590, AT1G20220, AT1G28510, AT5G46600, ftsh4, AT3G48900, AT3G45490, AT4G17585, AT5G06450, GPCR, AT5G52010, AT4G34630, AT3G17350, DER2.2, AT1G28040, AT3G26147, AT2G42650, AT5G07380, HDA15,
AT5G02080, RPN1B, AT1G27190, PIN8, AT2G16586, GSTF6, AT2G23093, AT2G01023, UBC2, AT5G09910, AT2G23090, SKIP3, AT3G53550, AT3G10540, AT5G52540, SAR1, TPP, AT4G04260, AT3G30705, PTEN1, HD2C, AT2G24680, AT1G32730, SESA5, AT5G01650,
AT2G45320, PFK4, AT5G10320, FHY1, AT2G44330, AT4G10660, AT1G04645, TBL2, AT4G18450, AT3G09440, ENODL7, AT4G24140, AT1G21670, AT3G15909, AT3G04640, AT1G67470, AT1G49938, RGL3, AT5G61570, SK18, AT5G63168, NF-YB6, AT3G18570, AT1G08845, AT1G69250,
MYB65, CYP71B29, AT3G01185, AT4G08270, AT3G04997, AT5G55290, AT5G09711, GAUT12

Family: HSF
Product: heat shock transcription factor B3
GEO sample: GSM1925353
